PRKG1-AS1
Homo sapiens, Enrichr library lncHUB lncRNA Co-Expression

Set type: genes whose expression correlates most with the named gene across public RNA-seq samples
Resource: https://amp.pharm.mssm.edu/lnchub/

Genes (100):
ACTA2, ADGRA2, ANGPTL1, ANXA6, ARHGAP10, BAG2, BCL6B, BRF2, C1QTNF2, CACNA1C, CALD1, CALHM2, CALHM5, CAVIN1, CD248, CFL2, CLEC14A, CNN1, COL14A1, COL15A1, COL4A2, COL6A2, COPZ2, CSRP1, DACT3,
DCHS1, DDR2, DIPK2B, DMPK, DSTN, EBF1, ECSCR, EDNRA, EHD2, EMILIN1, EML1, FBN1, FBXL7, FERMT2, FILIP1, FILIP1L, FKBP7, FSTL1, GJC1, GLT8D2, GPX8, HSPA12B, HSPB6, HSPB7, ILK,
IRAG1, ITGA1, JAM3, JPH2, KANK2, KCNMB1, KCTD10, LAMA4, LDB2, LDLRAD2, LHFPL6, LMOD1, LYSMD4, MAP3K20, MFAP4, MRGPRF, MSRB3, MXRA7, MYL9, NEXN, PALLD, PCDH12, PCSK7, PDE7B, PDGFRB,
PDLIM3, PDLIM7, PGM5, PKIG, PLAC9, PLN, POPDC2, PPP1R14A, PRKG1, RAB23, RAP1A, RECK, SELENOM, SGCA, SMIM10, SMTN, TAGLN, TGFB1I1, TIPE3, TNS2, TPM1, TPM2, TSHZ3, TSPAN18, TSPAN2
